# regulation of endothelial cell proliferation

Organism: Homo sapiens
Source: Gene Ontology annotations
Aspect: biological process
Evidence codes: IDA direct assay; IEA electronic annotation; ISS sequence or structural similarity; TAS traceable author statement

Any process that modulates the frequency, rate, or extent of endothelial cell proliferation.

Genes annotated directly (3):
- TIE1 (tyrosine kinase with immunoglobulin like and EGF like domains 1): acts upstream of or within, ISS (occurs in jugular lymph sac)
- ACVRL1 (activin A receptor like type 1): involved in, TAS PMID:20406889
- LEP (leptin): involved in, IDA PMID:11460888

Genes annotated directly: involved in, IEA (4):
- HMGB2 (high mobility group box 2)
- TEK (TEK receptor tyrosine kinase)
- HMGB1 (high mobility group box 1)
- HMGB1P1 (high mobility group box 1 pseudogene 1)

Shown not to apply (3):
- FGF18 (fibroblast growth factor 18): involved in, IDA PMID:16756958
- FGF16 (fibroblast growth factor 16): involved in, IDA PMID:16756958
- ANGPT1 (angiopoietin 1): involved in, IDA PMID:8980223

Further genes annotated to more specific terms (162):
MIR342, KDR, ECM1, PDGFB, VEGFA, GDF2, SCG2, BMP4, MIR15B, ITGA4, MIR146A, MIR410, MIR424, ARNT, MIR494, PRKD2, PDCL3, SIRT1, CYBA, ATOH8, JCAD, TNFSF12, MIRLET7B, THBS1, MIR130A,
FGF2, PRKCA, MIR101-1, MIR149, CDH13, THBS4, IL10, EGFL7, AGTR1, PPP1R16B, AIMP1, MIR34A, CXCR3, MIR152, APOH, MIR503, PRL, MIR135B, MIR361, WNT5A, EGF, MIR20B, RGCC, BMP6, ATP5F1A,
STAT5A, ENG, SPARC, MIR10A, PROX1, FGFR1, HTR2B, TGFBR1, MIR30B, EGR3, NGFR, MIR487B, F3, MIR126, ANG, VASH2, MIR16-1, STAT1, CXCL12, TNF, PLCG1, MIR205, MIR499A, MIR29C, NRAS,
MIR24-1, VASH1, ATP5IF1, RPTOR, IL12A, AGGF1, CAV1, APLNR, TNMD, CNMD, HIF1A, MIR132, PRKD1, CCL24, MIR30E, MIR29A, VEGFB, NR4A1, RICTOR, MIR222, ALOX5, MIR98, LRG1, MIR133B, MMRN2,
SLC39A9, HMOX1, SP1, NR2F2, IL12B, APLN, MIR21, APOE, APELA, SEMA5A, SULF1, PPARG, MIR329-1, MIR27A, FLT4, PDPK1, AKT1, PTPRM, MIR497, CCL11, SYNJ2BP, MIR193A, ITGB3, NRP1, MIR27B,
MYDGF, GHRL, PDCD10, MIR22, GHSR, MIR15A, PLXNB3, GATA2, EMC10, FLT1, MEF2C, MDK, DLL4, MIR2355, CAV2, CCL2, MIR26A1, AKT3, MIR23A, NUS1, NRP2, CCR3, MIR492, MIR483, CCL26,
PDCD6, MIR129-1, NF1, MIR495, MIR10B, PIK3CD, SIRT6, ZNF580, KRIT1, COL4A3, FGFBP1, ADAM17

Identifier: GO:0001936
Parent terms: is a regulation of epithelial cell proliferation
Regulates: regulates endothelial cell proliferation
Child terms with annotated genes: negative regulation of endothelial cell proliferation (77); positive regulation of endothelial cell proliferation (99); regulation of blood vessel endothelial cell proliferation involved in sprouting angiogenesis (49); regulation of vascular endothelial cell proliferation (46)
